Organism: Gallus gallus
Source: Gene Ontology annotations
Aspect: biological process
Evidence codes: IEA electronic annotation

Genes annotated directly (2):
- F1NKG5: involved in, IEA
- SCARB1 (scavenger receptor class B member 1): involved in, IEA

GO term: positive regulation of nitric oxide-cGMP mediated signal transduction
Any process that increases the rate, frequency or extent of nitric oxide-cGMP mediated signal transduction.
Identifier: GO:0141150
Parent terms: is a regulation of nitric oxide-cGMP mediated signal transduction; is a positive regulation of intracellular signal transduction
Regulates: positively regulates nitric oxide-cGMP-mediated signaling
